Organism: Caenorhabditis elegans
Source: Gene Ontology annotations
Aspect: cellular component
Evidence codes: IBA biological aspect of ancestor

Genes annotated directly: part of, IBA (4):
- B0280.9 (U3 small nucleolar RNA-associated protein 18 homolog)
- F13H8.2 (Small-subunit processome Utp12 domain-containing protein)
- F55F8.3 (Periodic tryptophan protein 2 homolog)
- Y45F10D.7 (Small-subunit processome Utp21 domain-containing protein)

GO term: Pwp2p-containing subcomplex of 90S preribosome
A protein complex that forms a subcomplex of the 90S preribosome and can interact directly with the 5' External Transcribed Spacer (ETS) of the full length pre-rRNA transcript. In S. cerevisiae, it sediments at 25-30 S and is composed of Pwp2p, Dip2p, Utp21p, Utp13p, Utp18p, and Utp6p.
Identifier: GO:0034388
Synonyms: 25-30 S subcomplex of 90S preribosome; UTP-B complex
Parent terms: is a nuclear protein-containing complex; part of nucleolus; part of 90S preribosome
